DUSP1 (Homo sapiens): relations recorded in MSigDB transcription factor motif sets

DUSP1 has its expression controlled by ATF2 [PMID 17699753, 20702711]; ATF3; ATF4; CEBPB; CREB1 [PMID 19585511]; E4F1; FOXA1; FOXA2; FOXD1; FOXF2; FOXI1; FOXJ1; FOXO1; FOXO4; FOXQ1; HSF1; HSF2; JUN [PMID 17699753, 19585511, 20702711]; LEF1; MAX; MYC; POU6F1; REPIN1; RUNX1; SP1.